Organism: Homo sapiens
Source: Enrichr library Rummagene signatures
Set type: gene sets mined from supplementary tables of open-access papers
Resource: https://rummagene.com/

Labelled up (1299):
A4GALT, AADAC, ABAT, ABCB11, ABCD2, ABHD17B, ABLIM1, ABLIM2, ABTB3, ACE2, ACKR2, ACKR3, ACKR4, ACP3, ACSL1, ACSL5, ACTBL2, ADAMTS14, ADAMTSL3, ADAP2, ADAR, ADGRE2, ADGRE5, ADGRL2, ADH7,
ADM, ADPRS, ADRB2, ADSS1, AIM2, AKAP3, AKR1B10, AKR1B15, ALDH1A1, ALDH3B2, ALOX12B, ALOX15B, AMTN, ANKFY1, ANKIB1, ANKRD22, ANKRD29, ANKRD31, ANKRD34A, ANKRD35, ANO5, ANXA1, ANXA10, ANXA9, AP5B1,
APCDD1, APOBEC3B, APOBEC3D, APOBEC3F, APOBEC3G, APOBEC3H, APOD, APOE, APOL1, APOL2, APOL3, APOL4, APOL6, AQP3, AQP5, ARAP2, ARF6, ARHGAP20, ARHGAP27, ARHGAP30, ARHGAP32, ARHGEF10L, ARHGEF37, ARID5B, ARL14,
ARL4A, ARL4D, ARL5B, ARRDC3, ART3, ASAP3, ASCL2, ASPG, ASPRV1, ASS1, ATF3, ATG9B, ATP10A, ATP10B, ATP12A, ATP13A4, ATP13A5, ATP6V0D2, ATP6V1G1, AVPI1, AZI2, B2M, B3GALT5, B3GNT5, B3GNT7,
B4GALNT3, B4GALNT4, BAALC, BACH1, BAG1, BARX2, BATF2, BBC3, BBOX1, BCAS1, BCL2L13, BCL2L14, BCL6, BHLHE40, BICDL2, BLNK, BLZF1, BMP2, BMP6, BMX, BNC1, BNIPL, BPGM, BPIFC, BRINP2,
BRSK2, BSPRY, BST2, BTBD16, BTC, BTG1, BTG2, C1R, C1S, C2CD4A, C3AR1, C5AR2, C9, CA2, CAB39, CAB39L, CACNG8, CADM4, CADPS2, CALB1, CALCOCO2, CALHM5, CALML5, CAMK1D, CAMK2D,
CAMP, CAPN3, CAPN5, CAPNS2, CARD6, CASP1, CASP4, CASP5, CASP7, CASQ2, CAST, CBR3, CBX4, CCDC181, CCDC71L, CCL22, CCNA1, CCSER1, CD177, CD180, CD24, CD36, CD3E, CD55, CD68,
CD86, CDC42EP4, CDH16, CDK5R1, CDKL5, CDKN1A, CDKN1C, CDKN2A, CDKN2B, CEACAM1, CEACAM21, CEACAM5, CEACAM6, CEACAM7, CEBPA, CEBPD, CERS3, CES2, CFB, CFLAR, CFTR, CGNL1, CHI3L1, CHL1, CHMP1B,
CHMP5, CHODL, CHP2, CHRM3, CHRNA9, CHSY3, CIB2, CILP, CLCA1, CLCA2, CLCA4, CLCF1, CLDN1, CLDN16, CLDN17, CLDN23, CLDN4, CLDN7, CLEC7A, CLGN, CLIP1, CLTRN, CMKLR2, CMPK2, CMTR1,
CNFN, CNGA1, CNKSR3, CNOT12, CNP, COBL, COL14A1, COL25A1, COL3A1, COL5A3, COLEC10, CPA6, CPE, CPEB2, CPEB3, CPEB4, CRABP2, CRACDL, CRCT1, CREBRF, CREG2, CRISP3, CRNN, CRTAM, CRYAB,
CRYBG2, CSNK1E, CSRNP1, CSTA, CSTB, CTAGE1, CTAGE15, CTAGE4, CTAGE6, CTAGE8, CTAGE9, CTNNA3, CTNNBIP1, CTSC, CTSD, CTSO, CTSS, CWH43, CX3CL1, CXCL10, CXCL11, CXCL13, CXCL14, CXCL16, CXCL17,
CXCL9, CXCR1, CXCR2, CYB5R2, CYLD, CYP24A1, CYP2C18, CYP2C19, CYP2C9, CYP2J2, CYP4B1, CYP4F3, CYSRT1, DAB2IP, DACT1, DAPL1, DAPP1, DBNDD1, DCAF10, DDX60, DEFB1, DEGS2, DENND1B, DENND1C, DENND2C,
DHRS9, DHX58, DIP2B, DLG3, DLX2, DLX3, DLX5, DMKN, DNAJB1, DNAJB4, DNAJB5, DNASE1L3, DPP4, DPYD, DSC1, DSC2, DSG1, DSG3, DSG4, DSP, DTHD1, DTX3L, DUOX2, DUOXA1, DUOXA2,
DUSP1, DUSP16, DUSP5, DUSP8, DYNLT3, EDARADD, EDN1, EFNA3, EGF, EGLN3, EGR1, EGR2, EGR3, EIF2AK2, ELF1, ELF3, ELF5, ENDOD1, ENDOU, ENKUR, EPAS1, EPB41L3, EPB41L4B, EPGN, EPHA4,
EPHA7, EPHB3, EPHB6, EPHX3, EPS8L1, EPSTI1, ERBB3, ERG, ERP27, ERRFI1, ETS2, ETV3, EVPL, FA2H, FABP5, FABP5P3, FAM135A, FAM25A, FAM25C, FAM25G, FAM3D, FAM43A, FAM81B, FAP, FBLN2,
FBXO32, FBXO39, FBXO6, FER1L6, FETUB, FGD2, FGD3, FGF11, FGF13, FGFR3, FHDC1, FIBIN, FLG2, FLRT3, FNDC11, FOLR1, FOS, FOSB, FOSL2, FOXN1, FOXN2, FOXO1, FOXO4, FOXQ1, FREM1,
FRMD8, FRMD8P1, FRMPD4, FRS2, FRY, FSIP2, FUT2, FUT2BP, FXYD3, FYB1, FYCO1, FYTTD1, GAA, GAB2, GAB4, GABARAPL1, GABARAPL3, GADD45A, GADD45B, GALM, GALNT13, GAREM1, GAS1, GAS7, GBP1,
GBP2, GBP3, GBP5, GCA, GCNT3, GCNT4, GCOM1, GDPD3, GDPGP1, GGT6, GJB6, GJD3, GLTP, GMPR, GNB4, GOLGA7B, GPC3, GPNMB, GPR143, GPR15LG, GPRC5A, GPRIN1, GPT2, GRAMD1C, GRB7,
GRHL1, GRHL3, GRIK2, GRIP2, GSAP, GSDMA, GSDMC, GSN, GTF2B, GTF2IRD2, GTF2IRD2B, GTPBP1, GUCY1A1, GUCY1B1, H3-3A, H3-5, HAS3, HCAR2, HCAR3, HDX, HELZ2, HERC6, HES1, HES2, HES5,
HFE, HFM1, HLA-DRA, HNF4G, HOMER1, HOPX, HPGD, HR, HSD11B2, HSD3B7, HSH2D, HSPB1, HSPB8, HYAL1, ID1, ID2, ID3, ID4, IDH2, IDO1, IER2, IER5, IER5L, IFI27, IFI27L1,
IFI27L2, IFI30, IFI35, IFI44, IFI44L, IFIH1, IFIT1, IFIT1B, IFIT2, IFIT3, IFITM1, IFITM10, IFITM2, IFITM3, IGFBP3, IGFBP5, IGFL2, IGFL3, IGFL4, IGSF11, IKZF2, IL15, IL15RA, IL16, IL1R1,
IL1RN, IL20, IL20RA, IL20RB, IL22RA1, IL23R, IL33, IL33R, IL36G, IL36RN, IL38, IL6, ILDR1, IPCEF1, IPMK, IQANK1, IRAG1, IRF1, IRF2, IRF5, IRF6, IRF7, IRF9, IRX3, IRX5,
ISG15, ISG20, ITGB7, ITIH4, ITPKC, IVL, JADE2, JAK1, JAK2, JUN, JUNB, JUP, KALRN, KANK4, KAT2B, KBTBD7, KBTBD8, KCND3, KCNT2, KCP, KCTD11, KDM7A, KIAA0513, KLF10, KLF11,
KLF2, KLF3, KLF4, KLF5, KLF6, KLF9, KLHL31, KLK10, KLK11, KLK12, KLK13, KLK6, KLK7, KLK8, KLRG2, KPNA7, KRT1, KRT10, KRT13, KRT14, KRT16, KRT17, KRT23, KRT24, KRT4,
KRT6A, KRT6B, KRT6C, KRT75, KRT78, KRT9, KRTDAP, KSR1, L3MBTL4, LAMA1, LAMP3, LAP3, LBH, LCE3A, LCE3B, LCE3C, LCE3D, LCE3E, LCN2, LDHC, LGALS3, LGALS3BP, LGALS7, LGALS7B, LGALS9,
LGALS9B, LGALS9C, LGALSL, LGI3, LIPH, LIPK, LIPN, LMO2, LMO7, LMOD2, LNX1, LPAR6, LRAT, LRATD1, LRATD2, LRCH2, LRP2, LRRC4, LRRC4C, LSAMP, LURAP1L, LY6D, LY6E, LY6G6C, LYNX1,
LYNX1-SLURP2, LYPD3, LYPD5, LYPD6B, LYSMD2, MAB21L3, MAB21L4, MAF, MAFB, MAFF, MAL, MAL2, MALL, MAML3, MAN1A1, MAOB, MAP2, MAP3K8, MAPK13, MAPK4, MAPK6, MAPK8IP2, MARCKSL1, MASTL, MB21D2,
MCUB, MDFIC, MDGA1, METRNL, MIA2, MICALL1, MINDY1, MLIP, MLKL, MMAA, MMP1, MMP10, MMP12, MMP13, MMP28, MMP3, MMP7, MN1, MNDA, MNT, MOB3C, MOV10, MPP7, MSMB, MTSS1,
MUC1, MUC15, MUC16, MUC20, MUC21, MX1, MX2, MXD1, MXD3, MXI1, MYCBP2, MYCL, MYCLP1, MYD88, MYH14, MYL9, MYO5B, MYOM3, MYRFL, MYZAP, N4BP1, NAGK, NAPA, NCALD, NCAPH2,
NCCRP1, NCF2, NCK1, NCOA7, NDRG2, NEBL, NECTIN4, NEK5, NEK7, NEURL1B, NFASC, NFIL3, NFKBIA, NGEF, NID1, NIPAL4, NKAPL, NKD1, NLRC5, NMI, NOCT, NOD2, NOTCH3, NPAS2, NPAS3,
NPNT, NPR3, NR1D1, NR4A1, NR4A2, NR4A3, NRARP, NRBF2, NRIP1, NSG1, NT5C2, NT5C3A, NUAK2, NUB1, NUPR1, NWD2, OAS1, OAS2, OAS3, OASL, OCLN, OGFR, OLAH, OLFML2A, OPTN,
OR52N4, OSR1, OVOL1, PABIR3, PADI1, PADI2, PALMD, PAMR1, PAPPA, PAPPA2, PAQR5, PARP10, PARP12, PARP14, PARP8, PARP9, PATL1, PATL2, PCDH1, PCDH17, PCDHB10, PCDHB11, PCDHB12, PCDHB13, PCDHB14,
PCDHB15, PCDHB16, PCDHB4, PCDHB6, PCDHB8, PCDHB9, PCDHGA10, PCGF5, PCP4L1, PDCD1LG2, PDE4D, PDE7B, PDZD2, PDZRN3, PELI1, PERM1, PERP, PGGHG, PGLYRP3, PGLYRP4, PHACTR4, PHF11, PHLDB3, PHYHIP, PIGA,
PIK3AP1, PIK3C2B, PIM1, PIM3, PIP5K1B, PITPNM3, PITX1, PKIB, PKP1, PKP3, PLA2G3, PLA2G4D, PLA2G4E, PLA2G4F, PLAC8, PLBD1, PLCD1, PLD1, PLEKHA4, PLEKHA6, PLEKHA7, PLEKHF2, PLEKHG1, PLEKHH1, PLSCR1,
PLSCR4, PMAIP1, PML, PNPT1, PNRC1, POF1B, POLR2J, POLR2J2, POLR2J3, POLR2M, POU2F3, POU3F1, PPARG, PPFIBP2, PPL, PPM1K, PPP1R14C, PPP1R15A, PPP1R3B, PPP1R3C, PPP2R2C, PRDM1, PRICKLE4, PRKCE, PRKD2,
PROS1, PRR15, PRRG4, PRSS1, PRSS2, PRSS3, PRSS3P2, PSCA, PSG1, PSG3, PSG4, PSG6, PSG7, PSG8, PSG9, PSMB10, PSMB8, PSMB9, PSME1, PSME2, PTK2B, PTPRH, PTPRR, PWWP3B, PYHIN1,
RAB10, RAB11A, RAB11FIP1, RAB24, RAB25, RAB27B, RAB38, RAB3D, RAB44, RAB8B, RAB9A, RAB9B, RAET1E, RAET1G, RAET1L, RAG1, RALGPS2, RAP2B, RAPGEFL1, RARG, RASA4, RASA4B, RASAL1, RASD1, RASEF,
RASGRP3, RASSF10, RASSF2, RASSF5, RBBP8NL, RBCK1, RBM11, RBM20, RBM43, RBM47, RCAN1, RCOR1, RDH12, RDH13, REC8, RET, RGS17, RGS2, RHCG, RHOB, RHOV, RICTOR, RIGI, RIMS3, RIN2,
RIPK1, RIPK3, RNASEL, RND1, RND3, RNF11, RNF114, RNF122, RNF144A, RNF144B, RNF152, RNF19B, RNF213, RNF222, RORA, RORC, ROS1, RPTN, RRAD, RRAGC, RSAD2, RTKN2, RTP4, RUBCN, RYR1,
S100A11, S100A14, S100A16, S100A4, S100A7, S100A7A, S100A7P3, S100A8, S100A9, SACK1A, SACK1B, SACK1C, SACK1E, SAMD9L, SAMHD1, SAMTOR, SBSN, SCARB2, SCEL, SCIN, SCNN1B, SDR9C7, SECTM1, SELENBP1, SELL,
SEMA3D, SERPINA3, SERPINB1, SERPINB10, SERPINB11, SERPINB12, SERPINB13, SERPINB2, SERPINB3, SERPINB4, SERPINB5, SERPINB7, SERPINB9, SERPINE1, SERPINF1, SERPING1, SERTAD1, SERTAD3, SESN3, SFTPD, SGK1, SGPP2, SH3BGRL2, SH3GL3, SH3KBP1,
SH3PXD2B, SHF, SHFL, SIDT1, SIK1, SIPA1L2, SKIDA1, SKIL, SLAMF7, SLC10A6, SLC13A5, SLC15A3, SLC16A4, SLC16A9, SLC1A1, SLC1A2, SLC25A25, SLC25A28, SLC25A45, SLC26A9, SLC27A2, SLC28A3, SLC2A12, SLC34A2, SLC39A2,
SLC5A1, SLC5A10, SLC6A13, SLC6A14, SLC6A2, SLCO5A1, SLFN12, SLFN12L, SLFN5, SLK, SLPI, SLURP1, SMAD7, SMAD9, SMIM14, SMIM3, SMIM5, SMTNL1, SNN, SNX6, SOCS1, SOCS3, SOCS6, SORCS2, SOWAHB,
SOWAHC, SOX21, SOX5, SP100, SP110, SP140, SP140L, SP6, SPATS2L, SPINK1, SPINK5, SPINK6, SPINK7, SPOCK3, SPON2, SPRR1A, SPRR1B, SPRR2A, SPRR2B, SPRR2D, SPRR2E, SPRR2F, SPRR2G, SPRR3, SPRR4,
SPTSSB, SSBP2, STARD5, STAT1, STAT2, STEAP4, STUM, STX11, STX17, STX19, SULF1, SULT1E1, SULT2B1, SUSD4, SV2C, SYNGR1, SYNPO2, SYT15, SYT15B, SYT7, SYTL5, TACSTD2, TAF13, TAGAP, TAGLN,
TAP1, TAP2, TAPBPL, TBX18, TCAF2, TCAF2C, TCIM, TCN2, TCP11L2, TDRD7, TENT5A, TENT5B, TENT5C, TFAP2C, TGFB3, TGIF1, TGM1, TGM3, TGM5, THAP2, THBD, THEMIS2, THRA, THSD1, TIAM1,
TICAM1, TIMP2, TINCR, TINF2, TIPE3, TLCD2, TLDC2, TLE4, TLR1, TLR2, TLR3, TLR5, TMC1, TMC6, TMC8, TMEM125, TMEM132B, TMEM140, TMEM178A, TMEM229B, TMEM265, TMEM45B, TMEM54, TMEM62, TMEM63C,
TMEM79, TMEM86A, TMPRSS11A, TMPRSS11B, TMPRSS11D, TMPRSS11E, TMPRSS11F, TMPRSS13, TMPRSS2, TMPRSS4, TMTC1, TNFAIP2, TNFAIP8, TNFSF10, TNFSF13, TNFSF13B, TNFSF15, TNFSF8, TNNT1, TNNT2, TOLLIP, TP53INP2, TPRG1, TPTEP2-CSNK1E, TRADD,
TRAF3IP3, TRANK1, TREM1, TREX1, TRIB1, TRIM14, TRIM2, TRIM21, TRIM25, TRIM26, TRIM29, TRIM38, TRIM56, TRIM69, TRPS1, TSC22D1, TSLP, TSPAN33, TTC21A, TTC22, TTC38, TTC39A, TTC9, TTLL11, TUBB2A,
TUFT1, TXNIP, TYMP, UBA7, UBE2L6, UBQLNL, UGT2B10, UGT2B11, UGT2B15, UGT2B17, UGT2B28, UGT2B4, UGT2B7, ULBP1, ULBP2, ULBP3, ULK1, UNC45B, UNC93B1, UPK1B, USP18, USP2, USP41P, USP54, VAMP5,
VAV3, VGLL3, VILL, VSIG10L, VSNL1, VTCN1, VWA7, VWF, WARS1, WFDC5, WNT10A, XAF1, XKRX, XRN1, YPEL2, YPEL5, ZBP1, ZBTB42, ZBTB43, ZBTB7B, ZBTB7C, ZC3H6, ZCCHC2, ZCCHC24, ZDHHC14,
ZFP36, ZFP36L2, ZFPM2, ZFYVE26, ZMYND15, ZNF107, ZNF124, ZNF136, ZNF185, ZNF208, ZNF333, ZNF365, ZNF436, ZNF467, ZNF503, ZNF607, ZNF670, ZNF729, ZNF750, ZNF91, ZNF99, ZNFX1, ZXDA, ZXDB

Gene set: PMC8172581-42003 2021 2167 MOESM5 ESM.xlsx-upragulated Genes-1405 Genes Are Up-Regulated By IFNa Adjusted P-Value 0 05 log2FoldChange 1 And Normalized Number 5
Study: PMC8172581
